# Hematopoietic PBMC BTO:0001008 81213151614 replicate01-1

Organism: Homo sapiens
Source: Enrichr library ProteomicsDB 2020
Set type: proteins with high abundance in a cell line or tissue by mass spectrometry
Resource: https://www.proteomicsdb.org/

Genes (43):
CBFA2T2, LATS1, TNRC6C, PLXNA2, FBXO11, MANSC1, XPO4, EPC1, REST, RGL2, POLI, TBX3, SIK2, LARP6, ARHGAP39, PHF21A, BCOR, CASZ1, GTF2IRD1, FCER1G, ITGB8, SENP6, PPL, FAAP100, TTC21B,
AHDC1, PHF12, STARD13, SNX14, NDEL1, TNRC18, EVI5, TRERF1, USP40, CSPP1, BARD1, ZBTB2, LYST, ADAT1, TPCN1, KDM6A, LMTK2, SREBF2
